Organism: Drosophila melanogaster
Source: Gene Ontology annotations
Aspect: molecular function
Evidence codes: ISS sequence or structural similarity

Genes annotated directly (1):
- eRF3: enables, ISS PMID:10908586

Further genes annotated to more specific terms (4):
CG30100, eRF1, mRF1, CG6094

GO term: translation termination factor activity
Functions in the termination of translation.
Identifier: GO:0008079
Parent terms: is a translation factor activity
Child terms with annotated genes: translation release factor activity (5)
